# Harel-Yoon syndrome

Organism: Rattus norvegicus
Source: Rat Genome Database disease ontology annotations
Evidence codes: ISO sequence orthology

A syndrome that is characterized by delayed psychomotor development, intellectual disability, truncal hypotonia, spasticity, and peripheral neuropathy and that has material basis in heterozygous mutation in the ATAD3A gene on chromosome 1p36.

Genes annotated directly (1):
- Atad3a (ATPase family, AAA domain containing 3A): ISO from OMIM; ISO from ClinVar PMID:25741868

Identifier: DOID:0081395
Synonyms: HAYOS; Ocular anomalies-axonal neuropathy-developmental delay syndrome
Parent terms: is a autosomal dominant disease; is a autosomal recessive disease; is a intellectual disability; is a syndrome; is a peripheral nervous system disease; is a Neurodevelopmental Disorders; is a Psychomotor Disorders
